Organism: Mus musculus
Source: Enrichr library Allen Brain Atlas
Set type: genes expressed above or below the brain average in a brain structure
Resource: http://www.brain-map.org/

Up-regulated or higher (301):
Abat, Acly, Acp6, Adamts10, Adamts16, Adgrv1, Agrn, Akr1b1, Aldoc, Amtn, Ang, Ankrd24, Ankrd34b, Ankrd55, Anks1, Ap3m1, Apeh, Arhgap19, Arhgdig, Arhgef15, Ascc1, Asl, Asnsd1, Atad3a, Atg9b,
Auh, Bbs4, Bcat1, Bnip2, Bpnt2, C14ORF166, C17ORF75, C17ORF98, C1ql2, C2ORF44, C2ORF68, C4ORF46, Ca13, Capza1, Carmil3, Cartpt, Castor2, Ccdc61, Ccdc78, Ccr8, Cd69, Cd83, Cdh22, Cdhr2, Cert1,
Cgn, Cgref1, Chdh, Chpf2, Chst3, Clnk, Clstn3, Cmas, Cobll1, Col11a1, Col16a1, Cpsf1, Crebzf, Ctbs, Cygb, Dctn4, Ddc, Dennd10, Dennd1b, Dgkq, Dap3, Dmbx1, Dnase1, Drd2, Dync2h1,
Ece2, Egf, Elavl2, Elovl5, Elovl6, En1, Endod1, Epas1, Erp44, Esrrb, Etfa, Exosc10, Fam120b, Fam8a1, Fcgr2b, Fggy, Flnb, Fndc5, Foxa1, Foxa2, Galntl5, Gast, Gatad1, Gem, Gfra1,
Ghsr, Gjd4, Glb1l, Gldn, Got1, Got2, Gprc5c, Gpx5, Grin3a, Gyg1, Gys2, Hacd4, Hdac3, Hdac6, Hexd, Hk3, Hoxb8, Hsdl1, Hspa9, Hspbp1, Hspe1, Ift88, Ikzf4, Il4ra, Inpp5j,
Ints3, Ippk, Iqcj, Iscu, Itgae, Kdm4c, KIAA1024L, KIAA1377, Kifc3, Krt32, Krtcap2, Lancl3, Lefty2, Limk2, LOC728392, Lonp2, Lrrc24, Lrrc8b, Lss, Ltbp3, Bap1, Map4k2, Ebf3, Mark4, Mfsd12,
Mgst2, Mlycd, Mon1b, Mrgprd, Mrpl19, Mtx2, N4bp3, Nap1l3, NAT6, Nenf, Neurl3, Nhlh2, Nipal4, Nova1, Npas1, Nr2f6, Nrip2, Nsun4, Ntn3, Oprd1, Oprl1, Or51d1, Orai1, Osbpl9, Otoa,
Oxnad1, Pafah1b3, Panx2, Parp16, Patl2, Pawr, Pcdh11x, Pdcd6, Peg3, Pgam1, Pgrmc2, Pilrb1, Pip4p1, Pkhd1l1, Plb1, Pmvk, Pnliprp1, Pnoc, Poc1b, Pole, Popdc1, Postn, Ppip5k2, Ppp1r16a, Ppp1r3d,
Pptc7, Prss21, Psmb1, Ptchd1, Rab11a, Rassf8, Rchy1, Rcn2, Ret, Rfx7, Rgs10, Ring1, Rit2, Rln3, Rps17, Rragb, Rwdd3, Rxfp3, Sars1, Sdf2, Sell, Sema3d, Sema5b, Septin4, Serpinf1,
Setx, Sfn, Sh2d7, Sirt4, Slc13a2, Slc18a2, Slc25a41, Slc38a2, Slc39a13, Slc6a11, Slitrk6, Snrpd2, Snx33, Snx6, Socs3, Spin4, Spint1, Spns3, Spred2, Spsb2, Stard10, Stard9, Taar5, TAZ, Tdp1,
Telo2, Tent5a, Tgfbr1, Th, Thada, Tifa, Timp1, Timp4, Tkt, Tm2d3, Tm4sf20, Tmco1, Tmem192, Tmem40, Tmem89, Tmx3, Tnfrsf13c, Tnk2, Tph1, Tprg1l, Trappc5, Trim29, Trim56, Trip11, Trmt112,
Trmt2b, Ttll10, Tubgcp3, Twist2, Tyrp1, Ucn, Ugdh, Unc5cl, Use1, Vamp1, Vamp2, Vapb, Vat1, Vcp, Vps18, Vps4b, Vwa3a, Vwa5b2, Wdfy4, Wwp2, Xrcc3, Zbtb2, Zfp2, Zfp521, Zfp879,
Zfyve16

Down-regulated or lower (300):
Cd28, Uba7, ZNF567, Spef2, Igfbp1, Taar2, Coro1a, Trpm8, Mdh1b, Slc34a3, C1ORF74, C17ORF97, Prss37, Klf8, TCTE3, Il2ra, Tmem37, Selenok, Tnfaip8l2, Irak4, Fuz, Krt20, Krt25, C2cd4a, Cplx4,
Mogat1, Mtmr2, Sox30, Htr6, Ano9, Sult1b1, Ddx46, ZNF362, Sgca, Tgm1, Rpia, Wrn, Gdnf, Pi15, Obscn, Tktl1, Lcp2, Def6, Tomm40, Hoga1, Pkd1l3, Izumo3, Ell3, ZNF446, C5ORF63,
Cyb5d2, Nup37, Or4d5, Tpsg1, Esrp2, Rasl11b, Gcat, Hoxc5, Rs1, Supt7l, Brs3, Lcn12, Nans, C1ORF194, LOC646862, Cftr, Xrcc2, Fam162b, Hs3st3a1, Ripk1, Gbp4, Cd70, Cpn1, Tex12, Neurod2,
Lca5l, Smyd1, Or13a1, Cep57, Fbxo48, Sack1e, Slc12a4, Hoxb9, Cep57l1, Pigw, Esr2, Osr2, Fitm1, ZNF420, C3ORF30, Ada, Cox18, Il1rl2, Ccr3, Hpse, Xaf1, Aebp1, Nek6, Prkd3, Ppef1,
Jrk, Zbtb39, Hsd11b2, Gnrh1, Acot1, Jam2, Septin6, Zfyve26, Fabp6, Cpa1, C8g, Myoc, Nxn, Slc25a45, Lrrc23, Tbc1d25, Arhgef26, Inpp5d, Adra2a, Oc90, Zfpl1, Prrg1, Or5i1, Ciita, Rnase1,
CXORF65, Ptgr1, Slc25a38, Nfkbid, Cdkl3, Rfc4, Myf5, CXORF57, MMP23B, KIAA2022, Pdlim4, Or10s1, Wdr64, Mthfs, Fndc3b, Bsnd, Asb10, Ino80c, Smad3, Prokr2, Tbx19, Or51a7, Cd96, Vasn, Tst,
B3gat2, C19ORF40, Lcmt2, Cchcr1, Tmem88, Il1a, Thrsp, Asb12, Tlr6, Ms4a5, Ccr10, Bcl2l10, Polr2g, Slc6a2, B4galt2, Trim55, Elp4, Galnt4, Clec4n, Cd3e, Gnpda2, Tmem150b, Mstn, Trappc1, Sp6,
Cdkn2aip, Ern1, Alox12, Cd209b, Calml4, Rbpjl, C1ORF162, Uts2r, MAGEA11, Ttll3, Spata1, Als2cl, Gna15, Trh, Mc1r, Ankle1, Ecm2, Tnfsf8, Prss46, Cct6b, Smpx, Kif17, Rnf133, C19ORF18, Vsx1,
Eya2, Hoxd4, Hbp1, Tmem107, Tmem144, Itpripl1, Nrn1l, Pax2, Evpl, Yipf7, Pof1b, Poli, Cd209a, Or4k1, Triobp, C3, Tdrd3, Has1, Ctsz, Nemp2, Hao1, Itih4, Cav3, Rfwd3, Hspb1,
Cdca5, Spata19, Ror2, CLCA4, Arid3a, Bet1l, Grk1, Rtl4, Pard3b, Nat2, Thbs2, Tssk4, Dpep1, Elmo3, Cplx3, Sost, Krt34, C11ORF53, Sptlc3, Tspo2, Tlr3, Hycc1, Pola1, Rnf181, Gpr143,
Il17rd, Hrh4, Cyp1b1, Fbxo17, Alg10, Slc35e4, Wdr41, Stk26, Trim38, C11ORF85, Pggt1b, Vegfc, Il23a, Npl, Lipc, Nckap1l, Or13j1, Gata4, Serpine1, Dnai2, Grxcr2, Hp, C1ORF146, Morn2, Dbf4,
Slc66a1, Ckmt2, Atp23, Or2t1, Mtx1, Rpl37, Klhl28, Nt5c1b, Ftsj1, Itih1, Tmco5a, C2ORF81, Cldn8, CYP4A22, Il36g, Asb17, Prss22, Tigd5, Fcmr, Cfap70, Tesk2, Crygb, Cimip2b, Slc15a2, Cdc45

Gene set: Nucleus of Darkschewitsch
